Set: PMC3193496__F2
Species: Homo sapiens
Database: Harmonizome dataset PFOCR Pathway Figure Associations 2024
Description: HIPK2 and NLK/LIT-1 in Wnt signaling (Pathway Figure Optical Character Recognition, )
Study: PMC3193496
Link: https://pfocr.wikipathways.org/figures/PMC3193496__F2.html
Set type: pathway
Association: protein-pathway associations extracted from figures in published literature
Measurement: association by literature curation

Genes (7):
WNT1 TCF4 POP1 WNT3 TCF3 HIPK2 NLK
